# citrullinemia, type II, adult-onset

Organism: Homo sapiens
Source: GenCC gene-disease validity submissions

Genes (1):
- SLC25A13 (solute carrier family 25 member 13): strong (autosomal recessive, Labcorp Genetics (formerly Invitae)) PMID:10369257 PMID:14680984; strong (autosomal recessive, PanelApp Australia) PMID:11343052 PMID:21424115

Identifier: MONDO:0011326
